Organism: Homo sapiens
Source: Enrichr library Rummagene signatures
Set type: gene sets mined from supplementary tables of open-access papers
Resource: https://rummagene.com/

Labelled down (138):
ACAN, RXRA, EYA2, PIK3C2B, STMN3, KCNJ18, SNRPB2, NSG2, CACNA1H, EFNA1, MEGF11, PLCH2, GAS7, PTP4A3, DLL3, MAPKAPK2, PDE4A, MN1, NKAIN1, NOTCH1, MGAT3, DPF1, CDK5R1, NR4A1, MAN1C1,
CERS1, NOTUM, XYLT1, NTRK2, RAP1GAP, DIPK1C, MTSS1, NPTX1, SHISA4, TRIM67, CYRIA, SMAD2, CTDP1, PDE9A, PLEKHA6, SEMA5B, VSTM4, SEMA7A, ZBTB7C, ATOH8, PADI2, CRMP1, RTN4RL1, CELF2, SHISAL1,
ZFPM1, RHBDL3, B3GAT1, GPC1, NOVA1, WSCD1, NFASC, SOX8, NKX2-2, TTYH1, LGR5, RTN4R, AP5Z1, MAPK4, EFNA2, IGDCC3, KIF1A, COL20A1, GRIK3, OAF, CNTN1, NRXN2, KLF2, TSPAN3, HES5,
ASCL1, INSYN1, LARGE1, CTXND1, KCNJ4, ADGRB1, NTN1, MFRP, IRX2, KIF21B, RUNX3, GRID1, ADCY1, MATN4, ACSS1, RIMS3, FAM222A, KCNJ10, LRRN2, ZNF521, IGFBPL1, MGLL, EPB41L1, TMEM132E, ADCYAP1R1,
ARHGAP23, FBXL16, KANK1, SEMA4D, DAD1, MYT1, KCNJ12, SALL3, TIAM1, MDFI, INSM1, NOL4, GRIK4, C1QTNF5, PTPRE, QSOX2, SIRPA, ARRB1, APBA2, KIZ, DSCAM, SPNS2, LINGO1, PCDH1, AJAP1,
BCL11B, SORCS2, ZNF692, TNFRSF1B, COBL, KCNQ2, STK32B, CD40, BRSK2, DPYSL4, OLIG2, USP3, FLRT1

Gene list: PMC7347881-42003 2020 1076 MOESM4 ESM.xlsx-XIII Down genes-Line XIII SE Line XIII K27me3 WT Only Peaks Downregulated Genes
Study: PMC7347881
